BIOCARTA_ALTERNATIVE_PATHWAY
Rattus norvegicus, MSigDB C2, Enrichment Map gene sets

Note: members projected from human orthologs

Genes (8):
- C3 (complement C3)
- C5 (complement C5)
- C6 (complement C6)
- C8a (complement C8 alpha chain)
- C9 (complement C9)
- Cfb (complement factor B)
- Cfd (complement factor D)
- Cfp (complement factor properdin)
